Disease: Abnormality of the adrenal glands
Species: Homo sapiens
Database: DisGeNET, all sources
UMLS: C4021794
Class: Anatomical Abnormality

Score 0.1 to 0.3 (9):
- HLA-DRB1 (major histocompatibility complex, class II, DR beta 1)
- TCOF1 (treacle ribosome biogenesis factor 1)
- POLR1C (RNA polymerase I and III subunit C)
- SEMA3E (semaphorin 3E)
- POLR1D (RNA polymerase I and III subunit D)
- WNT4 (Wnt family member 4)
- CHD7 (chromodomain helicase DNA binding protein 7)
- BTNL2 (butyrophilin like 2)
- ANTXR2 (ANTXR cell adhesion molecule 2)

Score below 0.1, mostly text-mined (1):
- NR5A1 (nuclear receptor subfamily 5 group A member 1)
